Gene list: Mouse Motor Cortex-cluster-Meis2+ Top2a+ GABAergic Neuron
Species: Mus musculus
Database: Enrichr library Azimuth 2023
Set type: marker genes of a cell type
Resource: https://azimuth.hubmapconsortium.org/

Genes (9):
Top2a, Dcc, Sp8, Meis2, Mdk, E130114P18Rik, Ccnd2, Cd1d1, Draxin
